Organism: Caenorhabditis elegans
Source: WormEnrichr library GO Molecular Function 2018
Set type: genes annotated to a Gene Ontology molecular function

Genes (10):
F01G4.6, pitr-1, C33F10.12, pitr-3, pitr-5, C14C10.1, pitr-6, pitr-2, T05F1.8, pitr-4

Gene list: inorganic phosphate transmembrane transporter activity (GO:0005315)
